# Leber congenital amaurosis 17

Organism: Homo sapiens
Source: Rat Genome Database disease ontology annotations
Evidence codes: IAGP association of genotype and phenotype

A Leber congenital amaurosis that has material basis in mutation in the GDF6 gene on chromosome 8q22.

Genes annotated directly (1):
- GDF6 (growth differentiation factor 6): IAGP from ClinVar; IAGP from OMIM; IAGP from ClinVar PMID:18425797; 5 more

Identifier: DOID:0110217
Synonyms: LCA17
Parent terms: is a autosomal recessive disease; is a Leber congenital amaurosis
